Organism: Homo sapiens
Source: Enrichr library Jensen TISSUES (part 5 of 5)
Set type: genes or proteins expressed in a tissue or cell type
Resource: http://tissues.jensenlab.org/

Genes, continued:
PTER ERI3 CNTD1 MRPS21 DRAM2 B9A019 FERMT1 TPD52L1 ANKRD1 CST6 HSPA8 PLCB2 UFSP1 AFF4 KLHL9 FKBP7 NDUFB2 CLRN3 NRSN1 NIPAL1 KRT72 VAV2 DNAJC5B NPHP1 TPPP
GTSF1 MAPK14 PTGES3 HMCN1 SLC4A10 FNDC11 KLHDC8B GLS NDST4 TFCP2 SMIM7 HEMK2 RPL4 MAGEC1 HLA-DOA KLHL34 DNA2 SIRT2 NLRP5 EIF4A1 CDRT4 ADAMTS18 ZNF559 C19orf25 ELN
CHTOP STAM2 APIP ARMCX6 DEFB133 SPTLC1 DIRAS3 DUSP28 CACNG6 ITPR1 MPZL2 PAFAH1B2 SPRYD4 C6 TMEM203 SLC37A1 SPC24 CFAP96 PPM1B SPTBN1 MANSC1 SGMS1 GARIN2 H7BYR5 GNPDA2
CLEC4C DUSP5 FBXO44 SLC6A2 NBN ABHD5 PLEKHM3 HOXA6 ATP23 ZNF70 PXDN FAT1 ZNF143 TMPRSS7 WASHC4 TMEM64 IQGAP2 CA6 G3BP1 BACH2 SLC35F2 VSIR TMEM198 CMTM3 MUC3A
SLC7A6OS ZNF519 IGSF10 CDC42BPG ANKMY2 FGD2 BLOC1S1 RFX7 S100A10 MSL3 OFD1 FTSJ1 FAM162A BPNT2 B4DNW2 DIXDC1 TPBG DOCK11 RBFOX3 ADA TUBD1 EPHB1 PDZK1 PPCDC RHOD
ERO1A HELLS GJC3 CAV3 POPDC3 MMP20 GREB1 ICAM2 ZNF622 NCF2 SOCS1 CDH10 TRPV2 FBXO4 SNIP1 C1D CYP1B1 PRLH CD68 LDLRAD3 SKIL NUTM2D DDT PARG KL
HGH1 KDM1B ZNF543 ZXDB SLC30A9 HBP1 POFUT1 PCDH17 AKR1A1 ARHGEF33 ZDBF2 FBXO39 FARSB STEAP1B RHBG KIF26B MAB21L1 NCOA6 BAMBI TCAIM MX1 CPXCR1 RAB13 TCEAL8 UQCRQ
STKLD1 LPCAT2 PRRT2 FRS2 HROB IFIT1 NEURL1 KIT CLDN14 SIDT2 BID WDR54 SAMD7 FUT4 GJB2 MIR9-1HG ZNF280C ST3GAL5 GGNBP2 TRIM32 TIMM17A NAGS LASP1 CREBRF GNL2
RAB2A XRN2 CEACAM19 WDR7 NSMF BCAT1 ERI2 FANCA PRKAG3 NEMF LPAR6 BRDT LPCAT1 SLC38A5 METTL2A FAM161A VSIG10L SEMA4G CGAS SLC32A1 RPF2 RPSA DKK2 SHC1 PRSS48
RALB KARS1 TGOLN2 WNK1 GDF5 Q6ZVU4 PLA2G4D BRPF3 NOXA1 PRICKLE3 SLCO1A2 SLC4A2 CCDC83 PFAS ATP7A DTWD2 SDHAF2 CTDSPL2 POU5F1 USF2 KNCN AVPI1 CMIP FAM9C MED20
FMO4 SORCS3 LAP3 MRPL47 ETFBKMT PDE1B MTX1 LCE3D NCAPH SERGEF SCGB1D2 FADS1 ANKRD13C LOC100996378 DYNLT5 ASTN2 BCL11A NXPH2 LCAT CSAD DAW1 IL20RA B8ZZD5 CST9L MT1H
ADCY5 SPATA13 LMAN2L PNLIP HES6 FYRD1 ASB8 TM2D3 CALB1 DMRTA2 SLC12A2 RNF5 PRAF2 G5E9X9 PHC1 RCBTB2 SYDE1 LRRC3B PTF1A PPP1R2 NR1H2 DDX56 DNAJC24 PRP4K MRPL13
TRAF4 CCK ATP1B4 LINC01620 XIAP DDN VWF TRPC4 BTD CD1B LINC01558 KLHL31 NINJ1 EEPD1 B4GALT1 TAF1L ZNF485 TRIM24 PSME3 EOLA1 ENHO RAET1E OTULIN IDH3G GAB1
ZNF800 NDUFS4 C9orf40 RAB4A ARL15 SRF EXOC3L1 C1orf52 QTMAN NUTF2 RABL2A ARID2 CCDC175 RBM14 H2AC20 YAP1 DCLK2 CD163 CCDC174 USP24 AADAT CT47A8 C4orf33 PABIR1 IL20RB
NOMO1 TMUB1 CHST1 UBE2L3 NRP1 CLIC3 FAM227B KLHL29 HNRNPD ATP5PF SLC6A16 ACTN1 JAGN1 HSDL1 MBOAT7 SHLD2 BCLAF1 DLAT ZNF419 RBBP8NL UTP15 CIAO1 FAM107A CTSA MRPL57
TPRA1 TXNDC17 REEP4 GK2 ATP5F1E CIBAR2 FGGY FGFR1OP2 CHML IFI27 ITGB8 SCLY SMC6 SLC25A43 PPP4R2 CMAS CCDC160 HASPIN INSRR SCML4 TBC1D12 GANAB MRPL46 DPRX DNAJB6
PARVB MRPS22 C16orf90 IL5RA ATP6V0C DMTN B3GNT8 PAX1 HACD3 CCAR2 PHF19 CEP68 XBP1 METAP1 DGAT1 S100B CPLANE1 PLEKHA7 TMEM79 ELL SPAG8 MICAL3 SNAPC1 SLIRP FOLR2
GFOD2 CD200R1L VWA3A USH1G PARP10 PGCKA1 ZNF200 CEP55 TDRD1 DLX5 ACAP3 TTLL5 SLC12A5 PANX2 NLRP8 CHAF1B COA4 DLG2 APLNR SPOCD1 F8VRJ9 SPINK6 NOP2 P3H2 G3BP2
C9JKK2 CLDND1 YJU2B RTL4 FSHR ID2 POF1B NKX2-5 THUMPD2 RARS2 SSR2 CMKLR2 DCUN1D2 BRI3 RAB11B EPHX3 PLG SPRR2E UBE2I SEPTIN9 WDR31 ALKBH2 CLEC4M SIGLEC11 BCL2A1
ALDH1L1 H3C4 CKAP4 FAM110D RYR1 KCTD11 LRRC45 TTC13 POLR2C CNTN2 XG KCNH6 NDUFA2 AIF1 MLST8 WSB1 TEDC1 RP9 MTERF3 SSMEM1 MYOT C21orf140 SERAC1 H4C4 TRIM71
TMEM14B SREK1 PRSS50 SHMT2 GPR85 CYCS KCNJ3 ASZ1 VPS4B BCO1 DDAH1 ZNF783 EFCAB9 OTX2 FAM86B2 PIP4K2C RELL2 SLTM STX19 GTPBP3 BICD1 CHUK TOP2A NOS2 RNPC3
SLIT2 PMP22 PPP3CB TYMSOS NLRP9 TRAPPC8 RMDN2 METAP2 C19orf47 DNAH11 SH3BP1 LRRC37A SPDYE4 CRYM ASPA POU2AF2 IL25 HOOK3 ATAD3C HAO2 FAM27C CLEC4F APLP1 MEF2A EIF4A3
GLE1 CARD8 ADAR TTC39C C2CD2L JMJD8 HOOK1 PISD AUP1 CBLL1 SLC45A3 DNAAF2 PGLS FASTKD5 SLC22A7 IFNA1 NT5C1B URM1 MIEF2 SPIC RUNX3 CFAP100 CHST5 OGFOD3 CD302
EIF2B5 BDP1 NOVA1 IFNLR1 TOR2A KLHL30 PSRC1 TFDP3 TM9SF3 ZNF730 RFX4 PPP6R1 CYSLTR2 SF3B4 TMEM273 TMTC3 TAS2R13 H3C10 JKAMP CD5L AKAP5 ACO1 CASD1 H4C8 ZNF366
GJC1 TFDP2 LINC01549 CCDC157 L3MBTL4 TMEM135 SELENOO LRRC3 PCSK1 MMD2 LETM1 AGO1 FAM74A3 EFHD2 MMGT1 MFAP5 MPND CIAPIN1 GGTLC3 DCAF4 AP1M2 ZNF22 LINC02902 GABRG3 STARD5
ADCY10 NCAM1 THRB HOXA4 MAGED2 PCDHB6 ATG9A SOHLH1 CENPW SMPD1 GDPD5 SYNGAP1 GLIPR2 MINDY2 PPM1E RTL10 MCF2 MDM4 TEKT5 POGLUT3 TXNDC2 IQCN SLC25A31 KLF6 NFE2L3
KCNH1 ITGB3BP ZNF493 ASNSD1 HAPLN1 TMEM234 CCDC146 ACRBP CSNK1E TMEM87A COL8A2 BLOC1S2 CUEDC1 TMEM212 GOT1 OCSTAMP BMS1 RAB33A MOGAT2 ANKRD34A SPATA31A7 CUL1 AMPH GOLGA8O ST3GAL3
AK8 TRIM11 RNF2 CWC27 FBXL2 MYBPC2 OR7A5 ERICH6B FHL3 BOLL NHLRC2 HMOX1 APOBEC1 INMT PIP4P1 LOC101060037 HAND2 PSMF1 KCTD2 ZNF331 ZNF285 PGK2 KRTAP23-1 TMEM190 AP3B1
IFNA17 SF3B3 AMMECR1L SEC63 UTP4 GPRC5C SLC2A5 MCM8 SLC35E2B OXTR H2AB1 BCHE LMX1B COPRS ZHX3 KIAA0825 ARHGAP10 HERC4 RALGAPA2 GNPNAT1 GALNS LAMP3 TNK1 FYTTD1 RUFY2
HSF2 CHCHD2 SLC4A9 KRT26 NKD1 SFN FILIP1 CLPTM1 SLC7A11 METRN CYP2C9 COL4A3 RPL15 TOMM20L CFAP210 COL6A3 TLR3 SCAMP2 CHAC2 CXCR1 HNRNPAB PCOTH ZNF521 CHP1 CDC42BPA
EVC2 NRBP2 ZC3HC1 NMNAT1 SLC71A2 DR1 NRP2 PNCK RBM12B-AS1 LRRC10B GPR179 CSK GLMN AMPD1 HLA-DQB1 ANGPTL4 CDH22 A8MZ04 HEATR9 HDAC1 SYVN1 KCNK1 DIAPH2 RNF7 NR1H3
GABRA6 VPS18 PDSS2 AKR1C3 HHEX ADAMTS10 H2AB2 ARHGAP20 KLHL42 TIMM44 TLN1 PAPSS1 SRP9 MYO10 PURB NUP37 NPIPB7 FOXP2 ZDHHC2 TPRKB HOXC9 IL5 AAK1 GCK ZNF101
CCR9 CILP RRM2B ZNF107 ABHD3 RTN4IP1 HOPX OSR1 C4orf36 CFAP43 TMEM86A ZHX2 INPP4A ADISSP ZNF716 DCLRE1C EHBP1 STRAP KCNJ5-AS1 ZNF304 RANGAP1 TSLIG3B ATOH8 YBX3 DTX1
EPS8 MIA3 DERA TARS3 MSS51 PTPDC1 KIF20B HTR1D PTGES3L-AARSD1 PSMC1 PSME4 FBXL8 TRIM10 MDH1 CUL4A STARD7 ZNF699 COMMD5 FAM199X MRPS12 COMP Q5XPU7 SUMO4 ZNF460 LIPC
SMG6 TMEM196 DGCR8 B3GNT7 ANXA2R SLC12A7 ZNF790 THADA SLC19A2 DPAGT1 BTF3L4 GALC PAPOLB COPS7B OR2AE1 MTMR6 DYNLL1 PRELID2 HAUS4 POM121C CBLN1 RHOA MTAP CWF19L2 NDUFA6
SYNPO2L MZT1 BRICD5 DDX47 PPP6R3 SMC3 PDE7B SLC39A9 SLC26A6 ARHGEF38 TBX2 OLFM4 CSF3R SDR16C5 CLGN ARSJ HOXB1 GAL3ST4 INO80 CERS2 MTCH2 ACVRL1 GLT1D1 CCNB1IP1 CDIN1
MT-CYB ABCA1 ALDH18A1 SLC43A3 PROKR1 IP6K3 XPA CNPPD1 RABL3 ARHGEF1 NUCKS1 PIGR TGM3 PPIAL4C EMX1 E7EPV4 ANO1 ARHGAP11A GCNT3 GOLGA8R PPP1R14C RHBDD3 DDIAS RPS18 BIVM
ENAM MSC CCL25 PIK3R4 TAS2R60 ZCCHC10 RAB1B ATP6V1C1 CACNA1H CACNA1C LZTS3 SPINK8 PKN2 KRTAP22-2 ZSWIM9 HDAC2 SLC39A13 ALKBH3 BCCIP EXOC8 MAP3K4 FZD7 GRAMD1B USP4 SKOR2
SUCNR1 POLD3 ADAT3 HSD3B7 LRAT RASA1 MYCBP HSPB2 LENG9 PPP5C GMPR2 SLCO1C1 POLK PSKH1 ARL6 TMEM14EP ZNF180 ANP32B SETBP1 EPM2A LRRK1 CDCA5 YES1 PDCD6 PSMD12
CAMP CDH18 TSPAN9 XYLB TMEM220 RNF14 CCL14 C5orf58 L1CAM PDE10A SERF1A CPPED1 UST LOC285095 RAD51C THRSP FGD6 TEK ATP5F1D ADM SPI1 NDUFS6 CYSLTR1 CCDC121 PARS2
UBL5 SLC30A5 CHMP5 CFAP418 VCX PCSK5 FRG1 P4HA2 LOC100288966 ETV2 GET4 SH3BP2 DNAJC3 SEPSECS EDA2R PTPRJ NFS1 EIF4E3 DECR1 MAGOH GAGE2C PSMC3 KSR1 SLC25A38 DNMT3A
PRELID1 ISM2 MPRIP DHX57 SELE MYO1C TKTL1 CLEC18C LCN9 DNTTIP2 RNF169 RIGI ARMC8 WDR87 HBG2 KCNIP2 ZNRF4 SYNPO2 AAMP ABCF3 CDCP1 FBXO28 SYT2 MTHFD2 RDH16
DHX30 REXO4 CAVIN3 WDR44 PHB1 NFYA CCDC30 STXBP3 PRCC PTPRD DNAJC25 WBP2NL PRMT5 APCS TXNL4A GFRA3 MPHOSPH9 H0Y5Z1 KLF3 ADAM10 CCSAP EIF3B CCL21 EBAG9 CANX
ATP8B3 ARID5A GSAP PRH2 PRKAA2 YG018 LRTM1 KIAA1143 ZNF408 RPL13A HTT SLC25A32 EIF3E MAN1C1 KIF18A CCDC124 FAM177B RP1-241P17 AKAP11 PPP1R3C GSX1 MRPL22 CDO1 DOK6 A4D1Z2
KIAA1671 PPWD1 STX11 FOXD4L3 NCBP3 HIP1R KPRP OR4C15 GRB2 KLK7 LPP HNRNPH3 PRCD OXR1 RBFOX2 PEMT NAA20 FIBP ABHD2 PCDH12 CASP3 CXCL9 ZNF296 DGKD SPMAP1
SRRD MED10 LOC388813 FANCE ITPRID2 HDGFL1 TEX30 PPM1H CEP152 THEM4 LAMB2 ZNF30 KIF15 SUSD1 CDC6 CCDC77 ZNF404 CFP ZNF335 CAGE1 CAPZA2 SLC7A1 HOMEZ ZER1 AGAP1
FAM117B HEXIM2 STK17A ATP13A1 ATP5MF CCDC181 STAG2 OTOS BRCA1 UCHL5 FAM110A PDCD1LG2 PTCH1 PYROXD2 GAGE2A PRAMEF12 SAAL1 SARDH FAM114A2 TAF5L C9JYP6 OR4K15 TRMT2B CD300C FGF16
CTSF SDHAF1 IL12B PAK4 LIFR JAK3 USE1 GAREM1 RNF138 P2RY4 LYNX1 PRTN3 ACBD3 LGI1 FAM174B MTUS2 B3GAT1 CT47A1 ASCL2 CARD6 PCDHB14 RGPD3 RBM17 ZSWIM1 TMEM229B
CALU NVL NAT1 SGPL1 BRAF LCT CHST12 CACFD1 SYN1 SYT9 MAPK15 NT5C NUDC TM2D2 GMPPA EPHA1 WFS1 GLRX5 ATXN10 FBXO6 ERICH1 MAPKAPK5 PIDD1 SEMA5A MT3
MANEAL EZR ASPM PTPN7 CEND1 TTF1 NRAS IRX6 GGT7 GDA LMAN2 POC5 MRPL32 PDK4 ETV4 DELE1 ULBP3 FILIP1L AKAP13 EGFLAM MFHAS1 SGIP1 ZNF714 LENEP SURF6
TFAM PHF24 TMEM25 SPACA9 ZSCAN31 PLXNA2 SOBP NGFR CXorf65 UFL1 KRIT1 MGAT4A CCR4 FBXO5 NCBP1 NSRP1 ERGIC2 CFAP92 PLXND1 SMURF1 QPRT NUDT14 IL2RB PAQR7 ZEB2
MYL1 DVL2 TAF1A TEX261 PIGP ZNF214 PDE11A SLC15A5 IFNA13 YPEL4 SPATA45 ASAH2 OSGEP TOR1AIP2 AGL CAPNS1 GPAA1 MEIS1 POU2F2 NKX2-6 DKFZP779J2370 COX8C NTHL1 BNIP3L ING5
COL4A4 ARMC12 BCKDHB GUSB STARD9 TCEAL1 ZNF326 CREM OR51G1 VSIG10 FBF1 CD79A FAN1 BAAT PENK TGM6 KLF11 DSCC1 INA MAP1B UQCC2 KLRK1 TSPAN2 PHF14 BAHCC1
MPL ZNF664 ORAI2 TNFRSF10D CNGA4 PRRT3 TK2 DIO2 DCUN1D4 I3L0A6 CNOT1 PDX1 BPGM PSMC2 OSER1 TMEM154 PREX2 CDCA2 FAM168B IFT52 DYNC2H1 AP2B1 IGSF21 GABPA C6orf120
TRIM61 C1QA HCRTR1 MTCL1 VSTM4 MESP2 MS4A5 NT5C3B ARMH4 BROX ARL9 TAF4B TBC1D22A CHRNB1 ST6GALNAC6 E2F5 EZHIP TERF2IP LOC389603 TNPO2 METTL17 ADAMTS5 STARD13 GJD3 DYNLL2
SYTL1 VPS8 LUC7L2 DKC1 MYO3A UBASH3A MUC20 GPAT4 PHKA1 LINC02694 CACNG8 RASSF4 NUDT4 TCF21 ANKRD13D ALOX12 ZNF775 ABHD1 GNAQ KRTAP21-1 CD300LF PFDN6 MBLAC2 MEAF6 ZNF524
ZNF511 MRAP2 GATA2 MOBP RNASEH1 APOBEC4 DTX3L TRIB2 ATP8A2 NME6 SLC19A1 CTPS1 DTNB BMP2K GIP NR1D1 NUP88 RAD50 NXF3 PERM1 DAP3 MANBAL CA10 PIGN GPS1
AOC3 STRA8 NTRK3 STX8 STXBP2 TXN COQ9 PCDH7 NCK2 OR51T1 NAGPA KCTD10 CNDP2 RNGTT ZFP14 COX8A FRMPD4 ZC3H11D CLDN2 ELOVL7 IFIT5 CCN3 INSL4 PACSIN2 MRNIP
TAAR1 OPN3 SEPTIN11 SELENOM NBPF12 LRRFIP1 TMEM109 SSX3 DSG4 SLC30A6 CCND2 GALNT5 AMY1C PIAS3 FZD3 TMEM68 RGS16 EPCIP-AS1 PPP2R5C CEP170B PRL ATP5MC1 WNT4 CBLC ANKFN1
ERC1 H2BC5 UACA APOA2 OGFOD2 SERTM1 SMAD6 FXR2 ECHDC1 CRMP1 SLC26A10P TDRD12 PAFAH1B3 ATIC DAPK3 CNIH3 PLSCR4 H2AJ SNAPC2 MUC1 LRRIQ3 ICA1L GPR88 KCTD19 HOXC11
ANO7 NPVF EFNA1 INTS13 PLRG1 TMEM243 CORO2B MAGI2 XIRP2 RMND5B BAP1 MGAT5B RASIP1 AFP HS6ST1 ARHGEF26 SAP30BP WDFY2 ACTR5 TSPY8 CDADC1 GOLGA2 CHRAC1 PRR14L OR8B2
BTN3A3 RHEX FOXN1 ZNF471 FNBP4 FMN2 CDC14A EBF4 TMEM171 CENPQ DVL1 KCNH4 ANKRD34C NSMCE4A PLEKHA8 POMC SFT2D3 SOX18 MED26 NCOA3 SART1 ASB4 ITK OTOR BIN2
SLC25A22 TRAIP CLCNKB HOXD11 TMEM215 SLITRK2 PPFIBP1 HIVEP1 TXNIP PCGF6 YAF2 CHRNB4 KRTAP19-8 PAIP2B SLC49A4 IDS NFIX OVOL2 DTHD1 PPP5D1P WRN VIPR2 YK019 STX7 TCERG1L
CAP1 NUBPL PARP8 NRK RBIS CSGALNACT2 DRC10 PPP1R3E RNF141 CABP4 CCN2 BOD1L1 INO80E TPCN1 ASB2 PLCL2 CBFB POLR3F CCNI2 DMGDH TMEM245 ZIC3 GPR108 ALMS1 LIPT2
WWTR1 UPF2 PRKD2 MPEG1 PAICS NIM1K SLC44A5 NHEJ1 C2CD3 ERMN ACTRT3 RASA3 SLC1A5 MORC1 GLB1L2 PDPR EPDR1 RBPMS2 WDR17 USP47 AMHR2 HSPE1 KLHL22 COG8 MBD2
TRPC4AP ST3GAL4 LAPTM5 HDAC10 SLC39A14 COX20 PKMYT1 ERICH4 LYPD4 TTC19 ZNG1B CGGBP1 QRFP CPAP SHQ1 GOLGA6L6 DAGLA RSF1 TMEM184A UBAP1 RBMS1 SLC9A7 RTL8B RTL6 C2orf15
SLC25A11 PARP14 NKAPD1 LCNL1 SLC12A8 C12orf57 RNH1 B4GALNT3 CENPK OLIG2 CIRSR FNIP2 TMEM165 CYTH3 CNIH4 CALM3 NAALADL1 INTS9 CEP131 RHOT2 VWA8 YIPF1 MXD3 C11orf86 YWHAE
WFDC2 OR4N4 VPS9D1 HES1 MCOLN2 PACRG CENPC ULBP1 ZSWIM3 RAB9A IQCK SLC39A5 TSPY4 CYP2W1 ATXN2L TP53TG3C ETNPPL PRKCI S100PBP FXR1 NUP54 NEIL3 DNAJC15 ZNF257 BRMS1L
LLGL1 ST8SIA4 ZNF79 PCNX1 KIF20A NEXN SNX13 DUSP21 TRMT6 ANKIB1 TNFRSF13B EIF4E1B ASAP2 BSX OMG MOGAT3 PLEKHB1 ATP6V1F HLA-DQB2 PUS10 SIN3B KASH5 ADD3 DMP1 NKX6-3
SYT14 TMEM179B FKTN CYP4X1 TMEM95 E9PAM4 HECTD3 PSMB10 MLLT1 RNASE9 ARCN1 PPHLN1 MAP3K13 MLKL RTCA TOX2 ZC3H13 BEND7 GCKR ATP9B FMO2 RGS4 EPHA4 PDE4D PSMA4
RNF32-DT PROK2 ANKFY1 PSMC4 RTN4 FCF1 EYS NRL ARHGAP29 ADH1A ZNF440 PCDHB5 KCNK2 SPMIP5 IL17D FRMD8 TBP SREBF2 MAEA ORAI3 SHCBP1L TMCO6 TMEM127 BOK ALG12
MROH1 OR8K1 CCKAR Q9H3B6 NEUROG1 FAM219A NIN TBC1D3B TRIM45 PRAMEF14 DENND6A AJUBA TMEM267 ANKRD31 TM9SF1 IFT56 CNNM1 NBPF20 ERICH5 PGBD1 USP5 CHTF8 TOR1AIP1 RPSA2 GLRA2
MT-ND4L ANGPTL2 IKBKG C9orf57 CXCL3 CD3G GXYLT1 APOBEC3G COPS4 TBX20 WASH4P GABRB3 CTAG1A ZNF451 GRIK1 L3HYPDH LCE3E MAGEB6 SSX5 TBX18 CCL13 RRP9 MLF2 GRK3 EEFSEC
APOL4 PSMB1 SPECC1L MALL ZNF574 VPS37C HILPDA MPHOSPH10 UFM1 EXOSC5 TXNDC8 FLNC WDR70 UBXN2A SMAGP CBX8 CTNNAL1 SSR4 KRR1 XIRP1 STX1B NKX6-1 KIFC2 ZFR2 OOSP2
MYBBP1A CABP7 TMEM39A IMPA2 ENOX1 BSCL2 CFAP300 TCF23 WDR33 UGGT1 LAMTOR2 FOXN2 DNAI2 CLIC6 FRMD6 SKIDA1 ACVR1 RFC3 PMM2 AIRE RPS25 LINC01565 ZMYM6 METTL5 CXCL16
LRRC71 LRRC20 CEP43 ZNF619 POLR1C F5H2M6 MDM2 HYLS1 HAUS6 ETS2 ALB ITGA11 NUDT3 GSS CENPU CDC42SE1 HUS1 PANK2 SERPINH1 ENKUR YEATS4 ZNF211 RAD17 KLRC3 CCDC42
SERINC4 OR9Q1 SMOX RAB17 DDX3X LRRC8E HTATIP2 RAPSN TREM2 RNF207 SFRP4 PNPO SGMS2 CNTN4 LHX9 MAPK9 ACTMAP CCDC142 PCDHB7 RUBCN TMPRSS12 XAF1 OR5V1 ZP3 DNAJC10
BICDL2 WNK2 SLC26A9 HEXIM1 HRH4 RAB6B TMX1 GRIN1 HSPD1 POLR2J EWSR1 STARD6 H2BC1 IQCJ ZNF581 ELF3 ZNF639 XKR9 CLN6 COL1A2 RASSF3 ZNF132 LINC02691 RAB3IL1 Q8NAX6
SCAMP3 PATJ SLC33A1 WASF1 OXER1 SDC1 HMGCS2 SPMIP8 LFNG LNPEP MLLT11 NME4 ARID3A ALX1 THSD7A IFI6 ATP4B RCC1 ATAD5 FBXW8 MTA3 PARP2 RETNLB ZBTB45 BTRC
LY6E ANKRD30B CD1E CYP19A1 DAPK1 SEMA3F KDELR1 ANXA13 HYCC1 MVB12B PLAA SLC35A1 IFT172 PCDH10 PUS7 B9D1 NOA1 ALOXE3 ACACB C1ORF134 APOBEC2 HOXB3 C1orf94 KDF1 BECN1
ADGRE3 HELZ LYPLA1 THAP5 CCDC120 TPK1 H2AC11 PRX RASGRF1 PAXBP1 E9PE83 RASSF9 TPSD1 C2CD5 ZNF837 BRI3BP EYA1 POLA2 DPH6 DTD2 CECR2 GAGE1 GLYR1 NANOS3 LGALS9C
AFF1 KDM5C RELCH HEMK1 BIRC6 HFE ERP29 PRKACB VRK3 KIAA1958 SPZ1 IL17B DAD1 TM6SF1 IFT70A SPATC1L ELK1 NPR2 GPX5 SDK2 SLCO4C1 GLUD2 LRIT2 EPCIP PGRMC2
CDV3 TLE3 HACL1 KTN1-AS1 CDC20 ZNF329 PARD3 OAZ1 CD160 PPP1R42 ADPRS TMEM182 CHFR CP LTBP2 GRWD1 HIP1 CHCHD6 SLC25A17 MAGEB2 EIF5A UCK2 FYB1 SLC10A7 PTPRR
RPL34 KIF2C PCBD1 TIMD4 PIH1D2 GPX6 PDS5A MYO9A ZFYVE28 PTPRB LYST CDHR4 SHTN1 ZRSR2P1 VAC14 PDCD2 C19orf38 KLRG1 TEX10 RAE1 RPL32 TCHHL1 GGA2 NONO EFHD1
DTWD1 AFG3L2 ASXL2 RGL3 LDOC1 L2HGDH STON1 CDHR2 RSRC1 PLK1 TMEM67 COX6C FAM81B PPP2R5A GPR161 SIL1 COX6B2 LOC124907423 SGF29 GFER SCNM1 CYB5D2 ACER2 GINS4 THEMIS
CASP8 HNRNPH1 KDM8 GOLGA4 VPS41 GSTZ1 LRRFIP2 RPL14 TINAG C11orf24 SRY LARS1 TMEM9 PNP IL15 DLK1 IL13RA1 F13A1 MRPS11 MOB1A RECQL SSX9P QSOX1 NUDT17 RIN2
PREX1 ADGRL2 TTC23 TMEM74B ZDHHC21 SETD3 TMEM242 ZFP69B BAG4 THAP11 CDC25A DPH7 UNC93A SMCO4 SPMIP7 RXFP3 STEAP2 ITPR2 NR1H4 FCGR1A TMEM230 TMCO5A ACVR1C BCR IP6K1
FHIP2B H2AP DEFA1B SERTAD3 PAPPA IRAK2 FATE1 PPP3R2 ZNF230 EEF1E1 NDUFC2 B9D2 ACBD6 MRTFB MID1IP1 GNAI1 MAPK1 SDR42E1 PLCG1 TMEM107 SLC4A4 GUCA1B CCT2 EGR4 SOX3
NUDCD2 SEMA7A FAAH2 MARCHF8 FRMD1 TRIAP1 SLC9A8 BCL3 ZNF358 SMC5 PRKCD ZFP90 NEUROD1 USP21 B4GALNT2 GCDH FGFRL1 PLSCR3 GJB5 MACO1 NEDD1 NAIP PYROXD1 EIF4ENIF1 PSD2
TIMM10 MAGI1 TSPYL1 RGS22 RHOBTB1 DUSP7 CDK11A KRT36 ARF5 XPO6 SRRM5 NOP53 CDKL4 CAPN3 ARSK HMGB1 KICS2 SSBP4 CNTF PRKG1 MRFAP1L1 DCTPP1 ARRDC2 FCER1G MTCL3
CAPN6 XKR3 ASGR2 SEH1L SARNP FAM241A ZNF470 PTPRO SETDB2 BTNL9 PTGER2 CALCRL GPAT2 PRDM2 LEP PRAMEF3 SOFU1 CRLF3 COX16 C20orf144 KRT71 ZNF546 RAD9A PCM1 SLC35E1
PLAGL1 SCGB1A1 MUS81 HDC CENPH PHF20 RABL6 DDX54 ENDOV SLC1A2 ZNF681 H4C13 TACC2 CD40 LAMTOR5 SFXN3 TAS2R5 RHBDD2 TMEM214 COL2A1 ACBD7 NPTXR FGF11 RECQL5 MGST3
SLC10A4 FANCG EXOSC6 DCAF12L2 PARP3 CYP17A1 KRTAP25-1 TRIM47 WDR11 ENTR1 MTR C7orf25 USB1 ANKRD52 CFAP251 MPC2 SFT2D2 ZNF7 PPIAL4G LDAF1 EXOC2 CD101 FCGR1BP BTBD6 SLC25A13
TMEM147 SCRN3 SKA3 RAD54L2 CES2 CHPF UBL7 IFNA16 GCA CDH11 HSPB3 RORC PIAS1 LRRTM2 SCYL2 CEMIP2 FAM162B USP37 SNRPA1 PIF1 GPRC5A HEATR5A TBC1D15 HTR2B PLPP6
CNTNAP5 SLCO2B1 CENPN LAPTM4A DCAF16 MRGPRX2 DNAAF6 ACTRT1 PDC TRIT1 TTLL1 LTAP1 ABCA8 REST P3H4 SLC46A2 CDAN1 ATP5F1A RPGR KRT4 PPARG SPOPL BRD7 SYDE2 ADAMDEC1
SLC9A2 INSL3 SCARB2 SLC15A4 SH3GL3 TRIML1 CDR2 MAK16 MT-ATP8 NLGN2 GNAT1 CELF2 ANKRD37 SLC2A7 ARHGEF11 SACK1E LRRC75A ZNF774 SRCAP JAZF1 ZNF418 PXT1 MIPOL1 RBFA OR6M1
TRIM2 ZBTB7C PSMD9 LMBR1L LRP1 TBC1D28 SFTPC FKBP5 SQSTM1 BASP1 CXCL2 FKBP1B SEMA3C RIMOC1 TPRG1L RPN1 UBQLN2 CRYBG3 CATSPER4 PRICKLE2 IL33 PFKL ENPP1 RBM22 AMIGO2
ZNF652 FMNL2 AVPR2 DEPP1 STOX2 RAP1GAP TVP23A TAPT1 TMCO4 UBAC1 DNAAF8 HAPLN3 HMG20A SMPDL3B LDLRAD2 ECE2 NEK6 SNX29 CREB3L1 CROT CR2 SPMIP4 CDC25C IGSF3 APOL3
KLK5 MOXD1 ATP5ME SETD9 GIMAP1 KCND1 DPYS CEP128 MMP19 NUTM1 MEST GMIP GTF2F2 PLD2 MRPL17 GTF2H2C TTC22 FAIM RBMY1J PLLP ZBTB17 CCNC DHX8 DHX36 SOCS4
SP9 AZIN1 ENTPD6 LRRD1 FEZ2 PLEC PNPLA2 SAXO5 NIBAN3 CALCR NES PNOC BRSK1 NPPA ATG16L1 FERD3L FBXO46 KLC3 RYBP YPEL2 SNU13 TMEM121 RAB28 NPIPB3 GRIN2D
KCTD7 ITGA8 MFSD11 FOXP4 WASHC2A SATB2 PEX11B TUT4 SLC25A12 FRMD7 TMEM170A POU2AF3 ACTG2 FAM47E SLC25A30 ANXA1 IRF6 NMRAL1 TYMS NOL3 TMEM204 RAB3GAP2 FFAR4 ADAM21 NRROS
NTAN1 ZNF423 MTFR2 AEBP2 SMUG1 PPP2R2C GFOD1 EPO CCNH GRM7 PARP15 TBC1D10A SSU72 OBSCN CDCA7L RPA1 CELF5 SSTR1 SNAP91 TMEM38A EIF4G3 INPP5E PLEKHA6 PGBD4 ACTL6A
USP13 HNRNPA1 ENO3 PTAR1 ZZZ3 PRKCA APLN RTRAF XPO5 AKR7A3 RRP36 TPRXL TYW3 SYTL5 C8A PFKM SERINC3 SOX11 SCOC KIAA1614 TSLIG3A IGFBP4 CRPPA SLC7A8 SNED1
C1QBP GZMH LPAR4 NT5DC2 ZNF614 DSC1 TMEM216 OR5T3 FSIP1 SULT1C4 AZIN2 GM2A RAB3D PHYH TMEM184C NCOA4 REC114 DROSHA DCAF5 NDC1 GREM2 PSMB6 PKHD1L1 WASF3 RAD18
SMCP NIPSNAP2 TAF9B USP1 RPL28 MRPL42 RPL10A TELO2 ZNF263 TRPS1 TSPAN8 NIBAN1 MAP7D3 DENND2A PRKD3 USP39 ITGA2B PTPN23 UBA1 RB1 EDA OXSM FAM169A TADA1 PDCD10
POU4F3 RASGEF1A ABCC1 GLYATL2 TMEM121B ELAVL2 OOEP FKBP9 GSTO2 NMUR2 NUDT15 BNIP5 ODAD2 KRT34 C5orf24 ITGA1 SIRPB1 Q5VXX5 MAGED4B GCC2 POFUT3 APOBEC3F PBDC1 CNOT9 TMEM117
PIGT TRPT1 MAZ SLC12A4 IGFBP6 ANKRD34B SELPLG SPRR2F PCDHB1 WDR76 TBC1D20 ACTR1A BLVRB SH3GL1 F8A3 ARHGEF40 TUBGCP6 THAP6 AGO4 TRIM28 POTEE ARHGEF28 PPARD LRP2BP TTC7B
LCE1D F5H898 PLPPR4 SLC5A6 UBE4B DPF2 PCDH9 ADAM20 OR51D1 ZFP1 RB1CC1 OLFML2B TAS1R1 PHF2 DTX3 UPF1 HCN1 CCDC32 COQ10A TCL1B LOXL1 OSBP PLA2G2D FGD4 FKBP3
PLPPR2 ZNF746 ZNF467 BATF2 XCR1 SLC7A2 DECR2 PTPN6 ZSWIM6 TAS1R2 SF3B1 DEFB126 HNRNPH2 STAMBP ATXN3 NINJ2 B3GNT4 ABCC5 SBF2 TBCD ACADVL SMAP1 ZNF691 PAK3 EP400
PROSER2 VEGFD BICD2 WDR81 GRAMD1C COPB1 HYKK BMP3 IRAK1BP1 VSIG1 MUC12 FOXA3 GON7 SMARCB1 SNRPF ZNF23 SIK2 DENND2C CSGALNACT1 BCL2L11 UFC1 SPDYC RRM2 FAM193A ATG4A
PLXNA1 ANKRD42 GPN3 EIF2S2 SPTA1 POMT2 DUOXA1 ZFYVE19 PTGFR F9 MMUT HUNK TUBB1 TUBGCP4 AHSG RYR3 PIGF TCP11 WDR74 MYCBP2 KLHL13 CCDC54 IL24 OTOF CEACAM16
TMEM160 MBD3L5 AZGP1 ANKH ERO1B CYLC1 PTPN3 TIPE2 CLEC2D EPN3 TMEM263 SNAI3 LINC02693 SNAPC5 SEPTIN12 RPIA KCTD13 NRN1L TMCC3 ZNF93 N4BP2L1 PPP2CA SEC61B MSX2 WNT7B
RRAS2 HDGF YTHDC1 NOLC1 ANKRD13B PITPNA CA7 NUP210 RNF128 PDE1A GGT5 CLIC2 CAPSL ARHGEF4 DNAJB7 SDCBP2 DYRK1B NME7 DDR1 ELMOD2 AMMECR1 TFAP2B TPD52L2 RBMX2 NLGN4Y
SLC35G1 MDP1 MME VKORC1L1 PBX3 TMEFF2 AC092811 KLHL35 SHPK ADGRL1 THBS1 STMN4 IFNGR2 MYOC NAP1L2 ITM2A STT3B PPIP5K1 PRRT4 AKR1B15 NAA38 TSHZ1 LSM3 KLK13 FAM209B
RPL18A SYT6 GPR141 CLIP3 CPED1 DHX9 SYNE4 NTMT1 ZNF608 NDUFAF2 CCNL2 STAG1 PARK7 YI025 PCGF3 SACS C8orf74 SLC13A3 LRRC4 UCN3 FAM120C RP1 IFIH1 CNST CLEC14A
S100G S100P CFAP410 ITGB6 SEPTIN6 CINP SLC28A2 NDUFB9 HS3ST1 TRIM44 EEF1A1 Q6ZRL6 C1QC MPP1 HINFP DEFB118 APC2 MITD1 RRP1B MAGEA9B ZNF782 ZNF454 MBD3L2 SLC16A14 UPF3B
GULP1 SAMD4B ZFAND6 ARID5B PATE3 PRSS3 DAP HDIP1 KRTAP9-2 C1orf226 CCNF NMB OR6F1 NDUFA13 H1-2 MPP2 OR10D3 SAR1A POLD1 CHGA TCF15 H2AC14 PAK5 ATP6V1H TPRN
FGF17 SUSD2 ILRUN ALYREF THOC3 IQSEC1 CNN2 USP46 AMTN FANK1 SH3GLB1 MT1F ELF4 VSTM2A DUOX1 GPRC5D ZNF322 DEF8 CHMP2A TRMT9B PODXL2 METTL18 EBF2 TIMELESS MICOS10
MARCO LLGL2 C16orf86 MYB TTLL9 TOR4A UNCX SLC25A10 EXOC3L4 NXN SERTAD4 SYS1 Q6ZUH9 POLR3G MAN1B1 NIPBL VRTN TMCC2 MIMS1 SPICE1 CCDC112 DCN KCNK6 PYM1 SART3
PDCD2L FAM47B AKT2 MED23 COX7C TECR ZMYM5 ATOSB LRRC49 SLC9A9 SPATA22 NME8 RAPH1 P2RY6 SNX25 USP9Y MATN2 ATP5PD NDUFB5 PEX3 VCY1B PDHA1 TGDS VMA22 CDC42BPB
ACVR1B MARF1 SLC24A1 AMOTL2 MEDAG TMSB10 PLCB3 STAT5A ATP6V1G1 PNN TNPO1 JPH4 MAN2C1 TNFSF15 HSPA14 LOC389199 ANTXR1 CALD1 DCPH1 LKAAEAR1 STAM DNMT3L CDPF1 OR11H1 DHRS7B
IL16 FANCM USP22 KMT5C ERCC2 H2AC17 ASPHD1 MIOS GALP MRE11 TEX11 TCIRG1 RFPL2 PCSK2 TMEM43 SLC10A6 HOXC8 PLGLB2 GABRB1 CASP4 PCDHB3 SRRM1 SYNRG EMC1 CCZ1B
MEIOB SEPHS1 PSMA6 RAVER1 SLFN5 AGFG2 COQ4 KRTAP9-4 ERF WBP4 DRICH1 P4HB NUDT5 INTS4 CRH SPDYE3 ZNF302 NIPA1 SURF2 FGF14 FAM3A RASSF2 FBXL7 FAM171B EBF1
FHL5 GSE1 ALKAL2 CRABP1 C7 SLC27A3 DPF1 AATF DNAJB9 MMS19 FAM76A GPR157 NOS3 DHFR2 ZBBX APOLD1 NNAT BARHL2 RASGRP4 ZBTB39 TAF1 ELL2 POLH SOD1 MSH2
SEMA3E NOL9 MFN1 GRSF1 PTPN1 EBI3 ZBTB48 MXI1 ZBTB32 FAM120B UPP1 CHCHD4 LYPD6 DDX46 BMPR2 ANKRD20A4P KRTAP9-3 MALSU1 GRIA4 SOCS6 GRK1 MAPK3 MAFB TSPY2 LGALS4
MYH9 TLR9 NSL1 DNAJB12 TRMT10C PPP1R15B TTC8 LCP2 ST6GALNAC3 ZNF804A CCNQ MAP3K2 RSPO2 AHSA1 EFCC1 CCDC116 MRPL48 LHFPL3 MRPL14 XPOT PAQR8 FOXJ2 AMT SLC9A1 ITGAL
IRF3 SLC35A3 WAPL ZNF202 NFIC MROH6 ASB6 KRT19 IL21R ANO2 CSRNP3 PDE6B RPS26 NYAP1 ISCU DPP8 MED11 ERAP2 ACSL4 VRK1 CD74 H2AC8 LRWD1 KIF3C KIF2B
EEF1B2 PCDHB12 MMS22L MELTF ELP2 ATAD3B TINAGL1 DDR2 MRPS18B LRRN4 SLC9C1 CSTPP1 APBA2 PHF7 CCDC149 NEUROD2 CTBP2 TRAPPC13 SH3TC1 ZFP42 CKMT1B ARNT2 STARD10 S100A12 SLC2A4RG
CLRN1 ADGRG6 MOS TASP1 SERP2 SNAI1 CHMP3 BET1L PMS2 PPP1R14B DEFA5 ADGRF5 SLC39A2 MNS1 IFNG TREML4 SRRM4 BAZ1A GNG7 LIPI EMC2 CENPI ST18 KRT7 GSTCD
TNFRSF12A ZNF84 C9orf163 NCBP2 OMD LRRC32 RASSF6 LAMTOR3 LOC101060101 CPNE3 CEP15 URB2 LIMD2 SPRTN PIGQ TMEM140 SHF IFI44L PLAT Q8NAT4 NAP1L5 CHMP2B TSKS PLXNC1 GLI1
PTPN5 SMARCC1 TAF3 IL4R CLPX AK5 ZNF83 LRRC8B EFCAB6 SPCS3 FPR3 LRPPRC FAM174C RMND1 ZNF232 CGB2 TGM5 PILRA PCED1A LRRTM1 GIMAP7 AGAP2 FAM3D LRP1B RBM48
PRODH HOXB7 GML NUP153 CRYAB DLG5 ACYP1 C9JLB4 FCHO1 NBEAL1 PPP2CB F5H5A5 TAF11 PTTG1IP MRPS34 KLF8 KCTD15 DUSP16 STYXL1 PALMD C1orf185 TEX13B BACH1 TSKU ZNF771
RPS17 CERK IKZF4 C6orf52 PLEKHO1 RAD52 DCX IRF2BPL DDIT3 THBD PRMT2IP FAM86B1 MAML1 SOX10 OPRM1 SCARF2 NLRC5 U2AF1 CT45A3 ARRDC3 DEDD MRGPRD DHRS4L2 CATSPERG RAB10
PTK2B SMTNL1 PKM ANAPC1 TRPV4 TBC1D3 GLT6D1 SSTR2 PAIP2 WEE1 RGS5 DOCK1 MEGF11 MTBP DARS1 TRPV5 ABHD18 ERCC6 BIN3 ZNF398 FNDC8 ADARB2 MYORG MT-ND1 AGTR1
IFT74 CBX2 NXF2 PPP2R3B SCD5 DCD LRRC57 DCLRE1B ZNF597 SAA4 CCT3 SSPN ARRB2 SIRT4 ZBED1 EVX2 SLC25A21 VDR PFN4 GLDC RALBP1 TBCK FMN1 UBXN11 ARHGEF10
SPATA32 AUTS2 GNAT2 PLVAP STEAP1 ELOA3P FBXO16 KCNB1 C4BPB BICC1 DGKA TRIP12 COIL DCUN1D1 EPB41L2 CCDC117 PPP4R3A SMOC1 LAMA1 TMPRSS4 WFIKKN1 KLK11 IAH1 MDK UCP2
TMEM130 TEC IHH KRT85 KRTAP3-2 RIN1 BDH1 BRD1 EPN1 POLR3GL ESYT1 STAT1 TLR1 FAU MXD4 CREBL2 KRT27 ANKRD60 C1orf115 PABPC1L PSD ZNF736 MRPL49 KIAA1217 GBP7
GRB14 PAQR3 MFSD8 PEX11A ARSA ZNF219 STRIP1 KCNA4 NEK2 MYO18B TLN2 BLVRA ATP5IF1 CNTNAP4 ARHGAP19 ROGDI HEPACAM TMEM106C MAPK13 RIBC1

Gene set: Testis
